Phenotype: normal vegetative growth on myriocin
Species: Schizosaccharomyces pombe
Database: PomBase single-locus phenotype annotations
Description: A phenotype in which vegetative cell population growth is normal (i.e. indistinguishable from wild type) in a medium containing myriocin.
Identifier: FYPO:0004186
Synonyms: normal vegetative cell population growth in presence of myriocin; normal vegetative cell population growth on myriocin
Parent terms: is a normal vegetative cell population growth

Genes whose perturbation gives this phenotype (2):
- dni1 (tetraspan protein, claudin Dni1): dni1delta (deletion, cell growth assay) PMID:24514900
- prm1 (conjugation protein Prm1): prm1delta (deletion, cell growth assay) PMID:24514900
